# NADPH-hemoprotein reductase activity

Organism: Candida albicans SC5314
Source: Gene Ontology annotations
Aspect: molecular function
Evidence codes: IBA biological aspect of ancestor; IDA direct assay; ISS sequence or structural similarity

Catalysis of the reaction: NADPH + H+ + n oxidized hemoprotein = NADP+ + n reduced hemoprotein.

Genes annotated directly (1):
- NCP1 (Ncp1p): enables, IDA PMID:20435019; ISS PMID:8585712; IBA

Identifier: GO:0003958
Synonyms: NADPH-ferrihemoprotein reductase activity; NADPH:cytochrome c reductase activity; NADPH:cytochrome P450 reductase activity
Parent terms: is a oxidoreductase activity, acting on NAD(P)H, heme protein as acceptor
